Inflammatory Response Pathway(Homo sapiens)
Homo sapiens, Harmonizome dataset WikiPathways Pathways 2014

Link: http://www.wikipathways.org/instance/WP453_r80206
Set type: pathway

Genes (31):
CD28, CD40, CD40LG, CD80, CD86, COL1A1, COL1A2, COL3A1, FN1, IFNG, IL2, IL2RA, IL2RB, IL2RG, IL4, IL4R, IL5, IL5RA, LAMA5, LAMB1, LAMB2, LAMC1, LAMC2, LCK, SEBOX,
THBS1, THBS3, TNFRSF1A, TNFRSF1B, VTN, ZAP70
